Organism: Escherichia coli K-12
Source: Gene Ontology annotations
Aspect: molecular function
Evidence codes: IDA direct assay

Genes annotated directly (1):
- yjeH (L-methionine/branched chain amino acid exporter): enables, IDA PMID:26319875

GO term: L-methionine secondary active transmembrane transporter activity
Enables the transfer of L-methionine from one side of a membrane to the other, up its concentration gradient. The transporter binds the solute and undergoes a series of conformational changes. Transport works equally well in either direction and is driven by a chemiosmotic source of energy. Secondary active transporters include symporters and antiporters.
Identifier: GO:0000102
Parent terms: is a neutral L-amino acid secondary active transmembrane transporter activity; is a L-methionine transmembrane transporter activity
